Organism: Danio rerio
Source: Gene Ontology annotations
Aspect: molecular function
Evidence codes: IEA electronic annotation

Genes annotated directly (1):
- pigm (phosphatidylinositol glycan anchor biosynthesis, class M): enables, IEA

GO term: alpha-1,4-mannosyltransferase activity
Catalysis of the transfer of a mannose residue to an oligosaccharide, forming an alpha-(1->4) linkage.
Identifier: GO:0051751
Parent terms: is a mannosyltransferase activity
Child terms with annotated genes: dol-P-Man:GlcN-acyl-PI alpha-1,4-mannosyltransferase activity (1)
